Organism: Mus musculus
Source: miEAA, miRBase Chromosomes precursor

microRNAs (35):
- mmu-let-7c-1
- mmu-mir-1224
- mmu-mir-125b-2
- mmu-mir-1306
- mmu-mir-130b
- mmu-mir-155
- mmu-mir-185
- mmu-mir-193b
- mmu-mir-1945
- mmu-mir-1946a
- mmu-mir-1947
- mmu-mir-1970b
- mmu-mir-28a
- mmu-mir-301b
- mmu-mir-3081
- mmu-mir-3470b
- mmu-mir-3618
- mmu-mir-365-1
- mmu-mir-484
- mmu-mir-5118
- mmu-mir-568
- mmu-mir-6362
- mmu-mir-6363
- mmu-mir-6364
- mmu-mir-6365
- mmu-mir-6366
- mmu-mir-6367
- mmu-mir-6540
- mmu-mir-690
- mmu-mir-691
- mmu-mir-6964
- mmu-mir-7680
- mmu-mir-802
- mmu-mir-8095
- mmu-mir-99a

microRNA set: Chromosome 16
